# LINC01346

Organism: Homo sapiens
Source: Enrichr library lncHUB lncRNA Co-Expression
Set type: genes whose expression correlates most with the named gene across public RNA-seq samples
Resource: https://amp.pharm.mssm.edu/lnchub/

Genes (100):
ACTL6B ACTL8 ADI1 AKNAD1 ANKRD62 ASCL1 ASXL3 ATOH1 ATOH7 BARHL1 C12orf42 C1orf232 CABP2 CACNA1A CALCA CBFA2T2 CCER2 CDKAL1 CHRNB2 CMIP COLEC10 CPA5 CPLX2 CRMP1 DACH2
DPYSL5 DRGX ELAVL3 FAM228A FSHB GFY GHRH GINS2 GNG4 GPR6 GRXCR1 GSE1 HES6 HMGB3 HMGN2 HSBP1 HTR1D HYKK ICA1 IGFBPL1 INSM1 KCNH6 KCNH7 KHDRBS2 KIF19
LDHAL6A LHX3 LRAT LYG2 MANEAL MCHR2 MEIOC MYO15A NAXE NEUROD6 NEUROG3 NHLH1 NNAT NOL4 NQO1 NSF OR51G2 OTOF PEX5L PIMREG PKD1L3 PLRG1 POU4F3 PRDM13 PRSS53
RAB26 RAB39A RIMKLA SCN2A SCN3A SEC11C SKOR1 SLC36A4 SMIM35 SMYD3 SNRNP48 STMN1 TAC1 TDG TIGD3 TMC2 TMEM74 TUBB3 TXNRD1 UBE2T UCHL1 UNCX USH2A USP41P XKR7
